Organism: Bos taurus
Source: Gene Ontology annotations
Aspect: biological process
Evidence codes: IEA electronic annotation

Genes annotated directly (1):
- KLF4 (KLF transcription factor 4): involved in, IEA

GO term: negative regulation of leukocyte adhesion to arterial endothelial cell
Any process that stops, prevents or reduces the frequency, rate or extent of leukocyte adhesion to arterial endothelial cell.
Identifier: GO:1904998
Synonyms: down regulation of leukocyte adhesion to arterial endothelial cell; down-regulation of leukocyte adhesion to arterial endothelial cell; downregulation of leukocyte adhesion to arterial endothelial cell
Parent terms: is a negative regulation of leukocyte adhesion to vascular endothelial cell; is a regulation of leukocyte adhesion to arterial endothelial cell
Regulates: negatively regulates leukocyte adhesion to arterial endothelial cell
